Organism: Homo sapiens
Source: KEA3, STRING library
Content: functional partners from STRING

Associated proteins (1227):
E2F7 ARL16 STAT1 DUSP2 GLI3 FKBP7 SMURF2 HOXD12 KREMEN2 ADAMTS7 SASH1 BPTF UBE2D1 IL23R IGF1 C2CD5 MIXL1 SMAD4 ATXN2L PLCH2 RGMB CNDP2 VENTX NOTCH1 PAWR
FOXN2 IL1B PPTC7 ARL15 TMEFF1 MSX2 MAPK6 PTPN13 PI4KA GATA1 ACTRT1 PDCD4 YIPF2 PPP1R8 FKBP8 KCNE2 INHBB RHOQ LEF1 CBX1 DVL1 ERLEC1 DUSP7 RET GOPC
ALDH1A2 GFI1B INPP5B EDN1 FKBP15 BMPR1A PITX2 ATP1B2 GDF9 BRPF1 DNAJC5B WFIKKN2 USF3 GPC5 RND2 SMAD1 RAB11B TSSK6 DRGX GAK CDKN1A STAT5B CORIN CDK4 PEG10
ANKRD30A WNT6 ARL17B FGF2 A1BG-AS1 GATA4 ARV1 MRAS ZIC3 ARAP1 RGS20 ZFYVE19 CHAT PARD6G UBE2E3 DROSHA ARL5B PPP2R5E LEFTY1 NES UBE2Z LDLRAD4 NOTCH3 NF1 DYRK3
SGK3 SYNJ1 PLCG1 GRB2 FKBP11 KCNMA1 BMP5 GPR3 UBE2N IGF2BP3 FKBP3 GRAPL IGF2BP2 PPP5C RNF43 TXK BMPER NHERF1 RAD51C CREBBP ZFYVE9 RHEB PPP5D1P RASL12 TNFSF10
HCN3 INHBA FBXO8 FOXD4 HUNK PIK3CD FAM174C CD109 NRAS NPHP3 CHKB PPP1CC UAP1L1 NEUROG1 GDF10 RXRA PPP2R5B DOK2 REEP5 PTPRC FRMPD2 NIM1K KIF27 MTOR MSX1
DAND5 VANGL2 HNRNPK INSRR CTNNB1 RAB12 CFL2 SKIL YWHAG CLDN6 SSH3 RASL10B FKBP5 PLEKHG4B USP32 ARL4C E2F3 PAEP ALG11 LRTM3 NR4A1 PAK3 PTPN7 HNRNPAB FRS2
ELF3 PTPN21 PPP2R3A PDP1 NFKB2 IRS1 CACNB4 PPEF1 DOK3 NR1H2 NHERF4 ERBB2 CHN1 HNRNPU ZNF618 SMAD7 UBE2K ZBTB26 SGCZ GATA6 CPLANE2 CSRP3 FGF10 PTPRD PLCB3
TTC28 PSMB3 STK4 SDHC SETD2 MAP3K6 CRKL IRS4 NOG ZNF622 GDF15 SIL1 EP300 CELSR1 DIS3 UBE2L3 MYD88 SYNJ2BP NR1H3 USH1C CDC34 KCTD3 EGFLAM PTEN CADM3
PLCZ1 SHC3 STK11 FBN1 ACVR2B PPP3CC RGS14 WFDC8 TRIB1 SMAD5 YWHAH RASGEF1B PPP2R3B RHOBTB3 AZI2 PRSS50 ACTB ARL14 ITSN1 OCRL RASL10A NPIPB5 RHOBTB1 SLC35A3 RGS11
USP19 EPB41L3 SH2D1A PARD6B VAV1 PIK3CA CDC20 GLI2 TGFBR1 ERBIN DCC BMP7 PLCH1 EFNA1 RRAS2 PTPRS HOXB6 PRKAA2 UBE2B FOXP2 WASL TRIM23 ITM2B TLR2 MAPK4
RAP2C FGFR3 MYO7B PPEF2 AKT1 NOTCH2NLA PDCD6IP FBXO32 GDF2 POU5F1 E2F8 HOXA11 RAP2A ACTC1 COL22A1 PTPN2 RHBDL3 TFPI PTPN5 THBS4 RGS5 RHOG ARL13B MAGI2 SLC11A2
POTEF NCKAP1 COL9A2 DIRAS2 ACVR1 PDPK1 ATAD2B BMPR2 ACSL3 WNT4 RGS6 NMUR1 ARF1 EDNRB SOST SMC3 ZFYVE1 CFL1 BUB1B-PAK6 RNF111 SMAD3 ERAP1 LRIT2 ACVRL1 KIAA1614
HSP90AA1 CLIP4 PPM1E CSNK1A1 SSH1 CARD10 ALG2 ALCAM BMP6 EFNB2 E2F4 NACC1 INPP5E PTPRF FOXH1 PLCB2 FGF17 SHC2 ANKHD1 KRT81 RIT1 YWHAB ATR DMC1 PIK3C2B
LMO3 CDON FKBP1B SPA17 PPP1R2 PRDX4 VPS35 LIFR ID3 PASK ARL9 RIT2 SHANK2 ACTG1 GPN2 ARL17A PIM2 COL6A2 PIK3CB DRG2 SLC2A4 ASH2L NTN1 IGLL5 SLC9A9
UBE2R2 EYA1 NOX4 CACNB2 PTPRG HCN4 SLC22A9 CDK12 PPM1G PIDD1 PIM3 MYH10 GDF7 SP7 UBE2W ARL4A CYP11A1 ACAN COL1A1 FGF9 FOXA2 UBE2D3 LEP GALNT7 RICTOR
PARD3B NCKAP1L PPP3CA GRAP ARRB2 DOK4 PTPRE PAG1 RAD51 FLRT3 TECTB CASK EFNA4 ALG1L1P FEM1A DRAP1 TRIM63 PTPRR ATP5F1B AMHR2 SLC11A1 SLC2A1 STAR YWHAZ SMARCA4
DKK1 SOX2 TRAP1 RARB IQGAP2 ID2 WFIKKN1 UBE2L6 ARAF RHOT1 VCP CASR H6PD GPC3 TSSK1B RAB4A FKBP9 ARL8B TBKBP1 CDH1 UBE2T TFPI2 ARF4 FURIN PLCD4
SPNS3 OTX1 INS INHBC CTNNBIP1 POLE FDPS OPRD1 PTHLH UBE2E2 GRID2IP CADM1 PDZK1 FGF13 PTPN3 DERL1 CNKSR2 RAC3 ADAR CD4 ENO4 ACTA1 MBD5 TNF STAT6
EYA4 SPINT1 ECE1 EFNB3 DSTN LRP1B FRZB PCDHAC1 COL3A1 TGIF1 PPM1K LRIG3 MAPK8 CBL OR7E24 ID1 ZIC2 LONRF2 TSR1 PIK3CG RHOBTB2 ARF3 PLCL1 NTF3 KIF7
RAB42 PSMC4 RASL11A REM1 CFAP251 MAPK1 ARL1 GPC4 RGS16 PAK1 RHOH UBE2G1 COL4A2 HHIP RAB11A CLDN4 SNAI2 IL6 NPIPB4 HSPBP1 IL16 PRKG1 LRP5 ZNF493 SLC35F5
SYNJ2 SREK1IP1 ABHD8 DHCR7 PKLR NGF MAPK3 HSPG2 BMP15 ENO2 ERAP2 RABL2B SFN GPC6 EPC2 TGFBR2 SFRP4 CAP2 IGF2R TRAF7 PARD3 RHOB FKBP1C PTPN9 PAX3
GJA1 AMER1 CSNK1G3 MAPK14 RHOC PLCD1 SGTA SUFU VPREB1 PSG11 ERBB3 HCN1 PTPN11 PPM1A MYL7 FGFR1 TBC1D12 SHOC2 RHOD PLCD3 SHC4 PPM1D MSH6 DYNLT4 FKBP10
KLF4 GNRH1 SYTL1 SPNS2 AR DISP1 UBE2J1 ETNK2 NME8 TGFB1 IGF2 UGP2 ACTA2 PPP2R2D KMT2C KIT IPO11 NUMBL MSTN FKBP6 IRS2 APC2 CFC1B ITGB7 TGIF2
RUNX2 SMAD6 DOK5 PLSCR2 YWHAQ SPINT3 FMR1 ARID1A MPZL1 YIPF1 TRIM54 ACP5 PTPRN2 MYH9 PTPN1 STAT3 VEGFA RND3 PRKAA1 NUP54 MPDZ ACVR1C CYP19A1 HFE FRS3
CASP5 TP53 PTPRA RGS1 FOXG1 PTPRZ1 LYPD6 CASKIN2 FEM1B RAB5A AGRN FST TAF7 HOXD13 COL1A2 BMP10 RPL10L VAV2 BMP8B STAT4 RGMA ARHGEF16 ACTN2 COL12A1 PTPN6
DICER1 FRAT1 INS-IGF2 FOXD3 IHH MSH2 CCNE1 GPC2 STAT2 PARD6A KLF9 NTF4 PLCG2 FGF4 PLSCR4 EGFR HABP2 HSP90B1 SLC18A3 ACSL4 GDF5 PPM1N LRIT3 IPMK NEO1
ABI2 BMP2 LYPD6B GYS2 ACVR1B RGS2 FBXW7 PTK2B UBE2C RAB4B RAB5C PTPN22 DLG5 TNFSF11 NFKB1 POLD1 LNX2 AXIN2 SEC63 WHRN CNPY1 PRPSAP1 ASTE1 OTX2 LRRIQ1
BDNF PRKAB1 YAP1 STK40 HMGB3 STOX1 GDF3 CTDNEP1 WFDC13 MEF2C AMH LRIG1 DLX5 TLX2 SMO DERL2 FKBP4 EFNA3 FEM1C MAP2K4 PAX2 OS9 TGFB3 RASL11B SRD5A2
MAP2K2 PRKAB2 CDC42BPB DOK6 FGFR2 GBX2 FSHR RGS8 IGDCC3 OLFML2A PPP2R5D PSMD1 NHERF2 INPPL1 RRAS PPP2CB PAK5 COL2A1 WNT7A JAG1 TBX1 CER1 FOXL2 HACE1 HOXD11
CSNK2B DUSP3 HHAT RAF1 RBM28 STAT5A PIM1 MYCBP2 RASD2 ARL4D RGS18 ARL10 RHOJ TAF1B DAXX HAMP PSG9 EFNA5 RHOA IGSF1 RAP2B EN2 CRIPTO PAK2 ACTR1B
ALX4 ABI3 TFR2 CSF1R ACTG2 NODAL FMOD CACNB1 HIVEP1 HOXD10 CDKN2A IQGAP3 FSTL3 SMN2 RGS12 PTPRU CAMK2D PTPN14 EYS ARL5A TMPRSS6 EGF PLCB4 PTPRT GRIP1
TP53RK CDH3 SAMSN1 RND1 SASH3 MAPK13 UBE2U RASD1 COL14A1 RAC1 CFC1 ARID2 PDZD2 CETN3 CDK6 ZFPM2 DVL2 MYF5 LHCGR PPP4C CRK LARP4 INHA SOX9 DIRAS3
MYL4 CTDSP1 ALK CDC42BPG RHO ITGA9 PLCE1 THEMIS2 BRCA1 COL16A1 FN1 MAP2K5 EFNA2 RGS19 TSSK4 DNAAF11 POLR3G MESP2 ACE ITSN2 BMP1 ATM FBN3 NPPC PRKDC
FKBP2 FMN2 NANOS2 RPS6KB1 ADGRB1 CIT PP2D1 RPL10 PTPRO GDF6 SSH2 FLNA FXR1 TWSG1 EIF4G2 ITGB2 PPM1L ETNK1 PPM1F AIM2 PPP2R5A RHOU LRRIQ3 ABCB1 PTPRN
NOTCH2 BGLAP ARF5 PKM RGS10 MAPK7 LFNG WT1 HJV KAT6A SPNS1 RNF11 RHEBL1 ABI1 P2RX7 JUN KRIT1 ATXN2 GRIP2 REM2 SH2D1B PTGER3 WFDC6 PCSK5 PATJ
PDZD11 RAB39B COL5A3 SMARCC2 INPP5D UAP1 ACTN3 SNX24 RNF38 SPARC GAPDH ARL8A CHKA PRDM5 FXR2 PRDM2 MRPL16 EPPIN CERS1 DOK1 GREM1 GYS1 KRAS UBE2O TRIB3
CIB1 PAX7 FOXO1 AMBP CDKN3 ERAS SFRP2 RHOT2 ITGB8 STIP1 RGS13 INPP5J PTPRJ CDH15 TAB1 RERG GLI1 CDK8 TCF23 LEFTY2 COL20A1 RGS3 PPP6C GRAP2 HSP90AB1
PTPRQ GPC1 DAAM2 KDM6B FZD10 ARL3 RRAD RGS17 MLH1 FGF8 HDAC5 TGFBRAP1 SPART RABGEF1 PTPRK LRGUK GEM GFI1 DCN ANKIB1 RERGL DERL3 PDK4 TGFB2 WAS
SRD5A1 ROCK2 FZD3 DHH BMP3 RARG KIF5C F2 PTPN4 SMURF1 MAPK11 HNRNPD BIRC7 WNT1 WDR64 IGHV4-38-2 TRIM58 PDGFRA LTBP1 TLR4 MAP2K1 RABL2A PTPN23 RAB2A UBE2E1
CANX ZNF423 INPP5K EPN2 UBE2I BRAF MAP3K15 CD44 NIPAL1 MPHOSPH8 FAM216A PPP2R5C KDM6A HOXD9 IL6ST BAMBI FMNL1 NCOA3 ENO3 PTPN12 WNT2 PPP3CB RXRG LRIT1 CD34
CHRND DNAJC27 RARA YWHAE SMARCC1 TTN MYOG ZP2 SAMD1 RAD51D ARHGEF18 CBLC ARL6 DOK7 VWC2 ITPKB CRIM1 ARL11 SHANK1 PLSCR3 DIRAS1 HDAC4 SPINT4 RHOF CYTIP
SHC1 ENO1 ARK2N PTCH1 SMN1 BACH1 HGS EOMES FMN1 TSSK2 UBE2D4 TNS1 MEF2D SHH NANOG ABCG2 VDR RAP1A ALG1L2 EDAR PLSCR1 UBE2A PPP1CA SKP1 ROCK1
CHRD PAK4 EFNB1 ENG TSSK3 RHPN1 PKN2 PGLS PPP1CB UBE2D2 PPP2CA VAV3 MIB1 CELSR2 UBE2S PTK2 IGF1R CCN2 MAP3K5 PGR EPN1 PTPRH APC KIF16B RAB14
PPM1B FRAT2 BIRC6 RESP18 MAPK15 IGHV3-43D MYOD1 PPP3R2 MAPK12 FSD2 PTCRA GATA2 JAG2 CYP2S1 RHOV CDC42 PNLIPRP3 RAB39A PRKG2 GFRAL FZD2 MAP2K7 RGS21 BMP8A RAP1B
PIGA ITGB1 HRAS RGS7 BMPR1B FKBP14 PHLPP2 ALG1 LRIG2 RAD51B ORC4 PTPN18 SMAP1 EPS15L1 MYC GDF1 VPS53 SMAD9 NUMB DAAM1 HAND2 GRK2 WNT3A SAMD5 GDF11
RPTOR DVL3 IGHV3-11 S100A8 RBPJ IQGAP1 MYSM1 SLC71A1 RAB25 TAF7L TAMALIN SPINT2 PTPN20 FSHB CCDC178 TGFBR3 PTPRB TRAF6 GAS1 MIB2 PIK3R1 RHPN2 ILKAP AXIN1 SFRP1
SLC43A3 IGHV3-15 RPS6KB2 PDP2 RGS9 IGF2BP1 FOXO3 PLCB1 ZFYVE16 XRCC3 ARF6 INHBE MBTD1 SMAD2 RAB2B RGS4 MSH3 KLF16 EPN3 FZD9 RAC2 CBLB HELZ2 ARL5C MELK
RAB5B TYR HCN2 PTPRM PLSCR5 MAGI3 MEF2A LNX1 PLCL2 FKBP1A TRIB2 RPL22 GADD45A IFNGR2 RALA CDKN2B PDZD7 ENTHD1 TCF7L2 LMBR1 BMP4 PMS2 EIF4E2 FZD1 ANKRD17
DUSP6 RALB

Kinase: ACVR2A (activin A receptor type 2A)
